# Finger Agnosia

Organism: Homo sapiens
Source: Harmonizome dataset DisGeNET Gene-Phenotype Associations
Set type: phenotype
Association: gene-phenotype associations curated from genetic association studies
Measurement: genetic association by data aggregation from genome-wide association and other genetic association studies

An agnosia that is a loss of the ability to distinguish the fingers on the hand. (Human Disease Ontology, DOID_0060141)

Genes (7):
PSEN1, APP, SORL1, TREM2, PSEN2, ABCA7, TOMM40

Link: https://www.disgenet.org/browser/0/1/0/C0234509
